Organism: Homo sapiens
Source: Probes & Drugs

Targets (6):
- ALDH1A1 (aldehyde dehydrogenase 1 family member A1): biochemical pActivity 5.3
- FFP: biochemical pActivity 4.25
- MAPT (microtubule associated protein tau): biochemical pActivity 4.55
- PKM (pyruvate kinase M1/2): biochemical pActivity 4.8
- RORC (RAR related orphan receptor C): biochemical pActivity 4.9
- TGR: biochemical pActivity 4.85

Compound: TSLP-IN-1
